Relations of Homo sapiens TMX2 in curated interaction databases, through Pathway Commons

TMX2 interacts with ABCC1 (BioGRID) [PMID 22939629]; AGPAT3 (IntAct/BioGRID) [PMID 32296183]; AGPAT4 (IntAct/BioGRID) [PMID 32296183]; AGPAT5 (IntAct/BioGRID) [PMID 32296183]; AIG1 (IntAct/BioGRID) [PMID 32296183]; AQP6 (IntAct/BioGRID) [PMID 32296183]; ARV1 (IntAct/BioGRID) [PMID 32296183]; ASGR1 (IntAct/BioGRID) [PMID 32296183]; ASIC4 (IntAct/BioGRID) [PMID 28514442, 33961781]; ASPH (IntAct/BioGRID) [PMID 32296183]; ATP1A3 (BioGRID) [PMID 33961781]; ATP2A1 (BioGRID) [PMID 34079125]; ATXN1 (IntAct/BioGRID) [PMID 23275563]; BDKRB1 (IntAct/BioGRID) [PMID 28298427]; BET1 (IntAct/BioGRID) [PMID 32296183]; BNIP1 (IntAct/BioGRID) [PMID 32296183]; BNIP2 (IntAct/BioGRID) [PMID 32296183]; BNIP3 (IntAct/BioGRID) [PMID 32296183]; BRICD5 (IntAct/BioGRID) [PMID 32296183]; BTN2A2 (IntAct/BioGRID) [PMID 32296183]; C2CD2L (IntAct/BioGRID) [PMID 32296183]; C3orf52 (IntAct/BioGRID) [PMID 32296183, 33961781]; CA9 (BioGRID) [PMID 28692057]; CANX (IntAct/BioGRID) [PMID 22045338, 35271311]; CCDC167 (IntAct/BioGRID) [PMID 32296183].
TMX2 interacts with CCDC47 (BioGRID) [PMID 35271311]; CCL2 (IntAct/BioGRID) [PMID 32296183]; CD81 (IntAct/BioGRID) [PMID 32296183]; CDIPT (IntAct/BioGRID) [PMID 32296183]; CDS2 (IntAct/BioGRID) [PMID 32296183]; CGRRF1 (BioGRID) [PMID 32614325]; CHRNA4 (BioGRID) [PMID 33961781]; CHRNA9 (BioGRID) [PMID 26186194]; CMTM7 (IntAct/BioGRID) [PMID 32296183]; CNGA3 (IntAct/BioGRID) [PMID 28514442, 33961781]; CNGA4 (BioGRID) [PMID 33961781]; COL8A2 (BioGRID) [PMID 32296183]; COMMD8 (IntAct/BioGRID) [PMID 21900206]; COPB2 (BioGRID) [PMID 35271311]; COX20 (IntAct/BioGRID) [PMID 32296183]; CTBP1 (IntAct) [PMID 31041561]; CTSA (BioGRID) [PMID 32296183]; CTXN3 (IntAct/BioGRID) [PMID 32296183]; CXCL16 (BioGRID) [PMID 32296183]; CXorf66 (IntAct/BioGRID) [PMID 32296183]; CYB5A (BioGRID) [PMID 31536960]; CYBC1 (IntAct/BioGRID) [PMID 32296183]; CYP19A1 (BioGRID) [PMID 33961781]; CYP4F2 (IntAct/BioGRID) [PMID 32296183]; DERL1 (IntAct/BioGRID) [PMID 32296183].
TMX2 interacts with DGAT2L6 (IntAct/BioGRID) [PMID 32296183]; DIABLO (BioGRID) [PMID 35941108]; EMD (IntAct/BioGRID) [PMID 32296183]; EMP3 (IntAct/BioGRID) [PMID 32296183]; ESR1 (IntAct/BioGRID) [PMID 31527615]; F2RL1 (IntAct/BioGRID) [PMID 28298427]; FA2H (IntAct/BioGRID) [PMID 32296183]; FAM177A1 (IntAct/BioGRID) [PMID 32296183]; FAM241A (BioGRID) [PMID 35271311]; FAM241B (IntAct/BioGRID) [PMID 32296183]; FAM3C (IntAct/BioGRID) [PMID 32296183]; FAXDC2 (IntAct/BioGRID) [PMID 32296183]; FDFT1 (IntAct/BioGRID) [PMID 32296183]; FUNDC2 (IntAct/BioGRID) [PMID 32296183]; FXYD6 (BioGRID) [PMID 32296183]; GIMAP1 (IntAct/BioGRID) [PMID 32296183]; GIMAP5 (IntAct/BioGRID) [PMID 32296183]; GINM1 (BioGRID) [PMID 26186194]; GJB2 (IntAct/BioGRID) [PMID 32296183]; HACD2 (IntAct/BioGRID) [PMID 32296183]; HHATL (IntAct/BioGRID) [PMID 32296183]; HMOX2 (IntAct/BioGRID) [PMID 32296183]; HNF4A (BIND) [PMID 14988562]; HNRNPU (BioGRID) [PMID 22939629]; HSD11B1 (BioGRID) [PMID 26186194].
TMX2 interacts with HSD17B11 (IntAct/BioGRID) [PMID 32296183]; HSD17B13 (IntAct/BioGRID) [PMID 32296183]; HSD3B7 (IntAct/BioGRID) [PMID 32296183, 34079125]; HTATIP2 (IntAct/BioGRID) [PMID 32296183]; HTR3C (BioGRID) [PMID 26186194]; IER3 (IntAct/BioGRID) [PMID 32296183]; IER3IP1 (IntAct/BioGRID) [PMID 32296183]; IGFBP5 (IntAct/BioGRID) [PMID 32296183]; IL17RA (BioGRID) [PMID 33961781]; IL22RA1 (BioGRID) [PMID 33961781]; INSIG2 (IntAct/BioGRID) [PMID 32296183]; ITGAM (IntAct/BioGRID) [PMID 32296183]; KCNA2 (BioGRID) [PMID 33961781]; KCNA5 (IntAct/BioGRID) [PMID 28514442, 33961781]; KCNK16 (IntAct/BioGRID) [PMID 26186194, 28514442, 33961781]; LEPROT (IntAct/BioGRID) [PMID 32296183]; LEPROTL1 (IntAct/BioGRID) [PMID 32296183]; LHFPL5 (IntAct/BioGRID) [PMID 32296183]; LRAT (IntAct/BioGRID) [PMID 32296183]; MALL (IntAct/BioGRID) [PMID 32296183]; MARCHF3 (BioGRID) [PMID 32614325]; MFF (IntAct/BioGRID) [PMID 32296183]; MFSD14B (IntAct/BioGRID) [PMID 32296183]; MGLL (IntAct/BioGRID) [PMID 32296183]; MGST3 (IntAct/BioGRID) [PMID 32296183].
TMX2 interacts with MIP (IntAct/BioGRID) [PMID 32296183]; MLN (IntAct/BioGRID) [PMID 32296183]; MS4A1 (IntAct/BioGRID) [PMID 32296183]; MTNR1A (IntAct/BioGRID) [PMID 26514267]; NAT8 (IntAct/BioGRID) [PMID 32296183]; NCLN (BioGRID) [PMID 35271311]; NDUFA3 (IntAct/BioGRID) [PMID 32296183]; NDUFA7 (IntAct/BioGRID) [PMID 26186194, 28514442, 33961781]; NDUFV3 (IntAct/BioGRID) [PMID 26186194, 28514442, 33961781]; NINJ2 (IntAct/BioGRID) [PMID 32296183]; NPC1 (BioGRID) [PMID 33144569]; NRM (IntAct/BioGRID) [PMID 32296183]; NSDHL (IntAct/BioGRID) [PMID 32296183]; NSG1 (IntAct/BioGRID) [PMID 32296183]; ORMDL2 (IntAct/BioGRID) [PMID 32296183]; OTULINL (IntAct/BioGRID) [PMID 31056421, 32296183]; PAEP (IntAct/BioGRID) [PMID 32296183]; PEDS1 (BioGRID) [PMID 32296183]; PEDS1-UBE2V1 (BioGRID) [PMID 32296183]; PEX16 (IntAct/BioGRID) [PMID 32296183]; PEX19 (BioGRID) [PMID 26186194]; PKMYT1 (IntAct/BioGRID) [PMID 32296183]; PLEKHA4 (BioGRID) [PMID 31091453]; PLP2 (IntAct/BioGRID) [PMID 32296183]; PNLIPRP1 (IntAct/BioGRID) [PMID 32296183].
TMX2 interacts with PRAF2 (IntAct/BioGRID) [PMID 32296183]; PRB1 (BioGRID) [PMID 32296183]; PTAFR (IntAct/BioGRID) [PMID 28298427]; PTH1R (IntAct/BioGRID) [PMID 26186194, 28514442]; PTH2R (BioGRID) [PMID 33961781]; PTPN9 (IntAct/BioGRID) [PMID 32296183]; RABAC1 (IntAct/BioGRID) [PMID 32296183]; REEP2 (IntAct/BioGRID) [PMID 32296183]; REEP4 (IntAct/BioGRID) [PMID 32296183]; RFT1 (IntAct/BioGRID) [PMID 32296183]; RNF24 (IntAct/BioGRID) [PMID 32296183]; RNF4 (BioGRID) [PMID 29180619]; RTP2 (IntAct/BioGRID) [PMID 32296183]; RUSF1 (IntAct/BioGRID) [PMID 32296183]; RXFP1 (BioGRID) [PMID 33961781]; SACM1L (IntAct/BioGRID) [PMID 32296183]; SCAMP5 (IntAct/BioGRID) [PMID 32296183]; SCD (IntAct/BioGRID) [PMID 32296183]; SELENOK (IntAct/BioGRID) [PMID 32296183]; SERF1A (IntAct/BioGRID) [PMID 32296183]; SERF1B (IntAct/BioGRID) [PMID 32296183]; SERP2 (IntAct/BioGRID) [PMID 32296183]; SFT2D1 (IntAct/BioGRID) [PMID 32296183]; SFXN1 (IntAct/BioGRID) [PMID 32296183]; SFXN3 (IntAct/BioGRID) [PMID 32296183].
TMX2 interacts with SLC22A18 (IntAct/BioGRID) [PMID 32296183]; SLC22A2 (BioGRID) [PMID 31318583]; SLC29A2 (IntAct/BioGRID) [PMID 32296183]; SLC30A2 (BioGRID) [PMID 33961781]; SLC35A1 (IntAct/BioGRID) [PMID 32296183]; SLC39A8 (IntAct/BioGRID) [PMID 28514442, 33961781]; SLC4A8 (IntAct/BioGRID) [PMID 28514442, 33961781]; SMAGP (IntAct/BioGRID) [PMID 32296183]; SMCO4 (IntAct/BioGRID) [PMID 32296183]; SMIM1 (IntAct/BioGRID) [PMID 32296183]; SRPRB (IntAct/BioGRID) [PMID 26186194, 28514442, 33961781]; SRSF5 (BioGRID) [PMID 22939629]; STATH (IntAct/BioGRID) [PMID 32296183]; STX12 (IntAct/BioGRID) [PMID 32296183]; STX3 (IntAct/BioGRID) [PMID 32296183]; STX7 (IntAct/BioGRID) [PMID 32296183]; TCIRG1 (BioGRID) [PMID 33961781]; TGOLN2 (BioGRID) [PMID 35696571]; THBD (IntAct/BioGRID) [PMID 32296183]; THSD7B (IntAct/BioGRID) [PMID 32296183]; TLR5 (IntAct/BioGRID) [PMID 28514442, 33961781]; TM9SF4 (BioGRID) [PMID 22939629]; TMBIM6 (IntAct/BioGRID) [PMID 32296183]; TMEM115 (IntAct/BioGRID) [PMID 32296183]; TMEM120A (IntAct/BioGRID) [PMID 32296183].
TMX2 interacts with TMEM120B (IntAct/BioGRID) [PMID 32296183]; TMEM121 (IntAct/BioGRID) [PMID 32296183]; TMEM128 (IntAct/BioGRID) [PMID 32296183]; TMEM140 (IntAct/BioGRID) [PMID 32296183]; TMEM14B (IntAct/BioGRID) [PMID 32296183]; TMEM14C (IntAct/BioGRID) [PMID 32296183]; TMEM176A (IntAct/BioGRID) [PMID 32296183]; TMEM201 (IntAct/BioGRID) [PMID 32296183]; TMEM203 (IntAct/BioGRID) [PMID 32296183]; TMEM208 (IntAct/BioGRID) [PMID 32296183]; TMEM222 (IntAct/BioGRID) [PMID 32296183]; TMEM239 (IntAct/BioGRID) [PMID 32296183]; TMEM254 (IntAct/BioGRID) [PMID 32296183]; TMEM31 (BioGRID) [PMID 32296183]; TMEM50B (IntAct/BioGRID) [PMID 32296183]; TMEM51 (IntAct/BioGRID) [PMID 32296183]; TMEM63C (BioGRID) [PMID 33961781]; TMEM65 (IntAct/BioGRID) [PMID 32296183]; TMEM71 (IntAct/BioGRID) [PMID 32296183]; TMEM86B (IntAct/BioGRID) [PMID 32296183]; TMEM97 (IntAct/BioGRID) [PMID 32296183]; TMX1 (IntAct) [PMID 22045338]; TMX3 (IntAct) [PMID 22045338]; TMX4 (IntAct) [PMID 22045338]; TPRG1 (IntAct/BioGRID) [PMID 32296183].
TMX2 interacts with TRAM1L1 (IntAct/BioGRID) [PMID 32296183]; TREX1 (IntAct/BioGRID) [PMID 32296183]; TRIM25 (BioGRID) [PMID 29117863]; TRIM67 (BioGRID) [PMID 36215168]; TSNARE1 (IntAct/BioGRID) [PMID 32296183]; TSPAN2 (IntAct/BioGRID) [PMID 32296183]; TVP23B (IntAct/BioGRID) [PMID 32296183]; UBE2J1 (IntAct/BioGRID) [PMID 32296183]; UBE2V1 (BioGRID) [PMID 32296183]; UNC93A (IntAct/BioGRID) [PMID 32296183]; VAMP1 (IntAct/BioGRID) [PMID 32296183]; VAMP3 (IntAct/BioGRID) [PMID 32296183]; VAMP4 (IntAct/BioGRID) [PMID 32296183]; VAMP5 (IntAct/BioGRID) [PMID 32296183]; VAPA (IntAct/BioGRID) [PMID 32296183]; VAPB (IntAct/BioGRID) [PMID 32296183]; WFDC2 (IntAct/BioGRID) [PMID 32296183]; YIF1A (IntAct/BioGRID) [PMID 32296183]; YIPF1 (IntAct/BioGRID) [PMID 32296183]; YIPF2 (IntAct/BioGRID) [PMID 32296183]; YIPF6 (IntAct/BioGRID) [PMID 32296183]; ZNRF4 (IntAct/BioGRID) [PMID 28514442, 33961781].